C14orf144
Homo sapiens, miEAA, miRTarBase mature

microRNAs (18):
hsa-miR-122b-3p, hsa-miR-125a-3p, hsa-miR-21-3p, hsa-miR-3126-5p, hsa-miR-4434, hsa-miR-4510, hsa-miR-4516, hsa-miR-4710, hsa-miR-4733-3p, hsa-miR-5703, hsa-miR-6127, hsa-miR-6129, hsa-miR-6130, hsa-miR-6133, hsa-miR-6760-5p, hsa-miR-6834-5p, hsa-miR-6875-5p, hsa-miR-6878-5p
